Organism: Homo sapiens
Source: Harmonizome dataset COMPARTMENTS Text-mining Protein Localization Evidence Scores
Set type: cellular component
Association: protein-cellular component associations from automated text-mining of biomedical literature
Measurement: association by text-mining

Genes (36):
UTP18, UTP6, UTP23, UTP20, WDR43, UTP15, UTP4, PWP2, NOL10, DCAF13, UTP14A, EMG1, PWP1, KRR1, TBL3, WDR46, RCL1, NHP2, BMS1, PDCD11, RUVBL1, TSR1, RPS9, MRM2, DDX19B,
RPS14, HNRNPA2B1, PRC1, XRN2, XRCC6, RPS6, NUCLEOLIN, HNRNPC, TP53, FBLL1, G6PD

Gene set: small-subunit processome
A large ribonucleoprotein complex that is an early preribosomal complex. In S. cerevisiae, it has a size of 80S and consists of the 35S pre-rRNA, early-associating ribosomal proteins most of which are part of the small ribosomal subunit, the U3 snoRNA and associated proteins. (Gene Ontology, GO_0032040)
